Phenotype: amacrine cell
Species: Danio rerio
Database: ZFIN single-gene phenotypes, by affected structure or process
Description: Interneuron of the vertebrate retina. They integrate, modulate, and interpose a temporal domain in the visual message presented to the retinal ganglion cells, with which they synapse in the inner plexiform layer.
Identifier: ZFA:0009255
Synonyms: amacrine neuron
Parent terms: is a interneuron; part of retinal inner nuclear layer
Aspect: zebrafish anatomy

Genes whose perturbation gives this phenotype (26):
- alcama (activated leukocyte cell adhesion molecule a): (decreased amount) s356tTg + MO1-alcama + MO1-tp53 ZDB-PUB-090106-20
- banp (BTG3 associated nuclear protein): (decreased amount) banp<rw337/rw337> ZDB-PUB-220810-2
- ccdc141 (coiled-coil domain containing 141): (decreased amount) AB + CRISPR2-ccdc141 ZDB-PUB-220331-6; (decreased amount) AB + CRISPR1-ccdc141 ZDB-PUB-220331-6; (decreased distribution) AB + MO1-ccdc141 ZDB-PUB-220331-6; 1 more
- cct5 (chaperonin containing TCP1, subunit 5 (epsilon)): (decreased amount) cct5<tf212b/tf212b> (TU) ZDB-PUB-230321-37
- cdk1 (cyclin dependent kinase 1): (decreased amount) cdk1<tju1/tju1>; cu2Tg; jh1Tg ZDB-PUB-210410-2
- cyfip2 (cytoplasmic FMR1 interacting protein 2): (mislocalised) cyfip2<tr230b/tr230b>; zc7Tg ZDB-PUB-100614-35
- dscaml1 (DS cell adhesion molecule like 1): (neuronal cell body position) dscaml1<vt1/vt1> (AB/TL) ZDB-PUB-191108-5
- egr1 (early growth response 1): (poorly differentiated) AB + MO6-egr1 ZDB-PUB-130222-28
- ehmt2 (euchromatic histone lysine methyltransferase 2): (absent) AB + MO1-ehmt2 ZDB-PUB-160823-4
- gnl2 (G protein nucleolar 2): (decreased amount) gnl2<bw41c/bw41c> ZDB-PUB-110524-17
- gnl3 (G protein nucleolar 3): (decreased amount) gnl3<hu3259/hu3259> ZDB-PUB-110524-17
- id2a (inhibitor of DNA binding 2a): (absent) WT + MO1-id2a ZDB-PUB-101018-26; (absent) WT + MO1-id2a ZDB-PUB-120928-17
- irx1a (iroquois homeobox 1a): (decreased amount) WT + MO2-irx1a ZDB-PUB-060210-6; (decreased amount) WT + MO3-irx1a ZDB-PUB-060210-6
- irx7 (iroquois homeobox 7): (decreased amount) AB + MO3-irx7 ZDB-PUB-120430-19; (neuron projection decreased amount) AB + MO3-irx7 ZDB-PUB-120430-19
- mif (macrophage migration inhibitory factor): (decreased amount) WT + MO3-mif ZDB-PUB-071219-3
- otpb (orthopedia homeobox b): (decreased amount) WT + MO3-otpb ZDB-PUB-070513-14
- panx1a (pannexin 1a): (increased amount) panx1a<yku1/yku1> ZDB-PUB-200615-5
- pdhb (pyruvate dehydrogenase E1 subunit beta): (decreased amount) pdhb<tp89/tp89> ZDB-PUB-100910-48
- prkci (protein kinase C, iota): (spatial pattern) knu3Tg + MO1-prkci ZDB-PUB-070210-6
- ptf1a (pancreas associated transcription factor 1a): (absent) ptf1a<sa126/sa126> + MO1-ptf1a + MO4-ptf1a + MO4-tp53 ZDB-PUB-161116-6; (absent) ptf1a<sa126/sa126>; nns5Tg + MO1-ptf1a + MO4-ptf1a + MO4-tp53 ZDB-PUB-161116-6
- rab11fip4a (RAB11 family interacting protein 4 (class II) a): (decreased amount) WT + MO1-rab11fip4a ZDB-PUB-060210-4
- sacs (sacsin molecular chaperone): (increased amount) sacs<irc1/irc1> ZDB-PUB-250109-210
- sec13 (SEC13 homolog, nuclear pore and COPII coat complex component): (decreased amount) WT + MO2-sec13 ZDB-PUB-130408-14
- top2b (DNA topoisomerase II beta): (neuron projection morphology) top2b<s380/s380> (TL) ZDB-PUB-110603-15
- vstm2lb (V-set and transmembrane domain containing 2 like b): (decreased distribution) AB + MO2-vstm2lb ZDB-PUB-220331-6; (decreased amount) AB + CRISPR1-vstm2lb ZDB-PUB-220331-6; (decreased amount) AB + MO2-vstm2lb ZDB-PUB-220331-6; 1 more
- znf644a (zinc finger protein 644a): (absent) AB + MO1-znf644a ZDB-PUB-160823-4
